GO term: negative regulation of arginine catabolic process
Species: Mus musculus
Database: Gene Ontology annotations
Description: Any process that stops, prevents or reduces the frequency, rate or extent of arginine catabolic process.
Identifier: GO:1900082
Synonyms: down regulation of arginine breakdown; down regulation of arginine catabolic process; down regulation of arginine catabolism; down regulation of arginine degradation; down-regulation of arginine breakdown; down-regulation of arginine catabolic process
Parent terms: is a negative regulation of amine catabolic process; is a negative regulation of amino acid metabolic process; is a negative regulation of small molecule metabolic process; is a regulation of arginine catabolic process
Regulates: negatively regulates L-arginine catabolic process
Aspect: biological process
Evidence codes: IEA electronic annotation; ISO sequence orthology

Genes annotated directly (1):
- Atp2b4 (ATPase, Ca++ transporting, plasma membrane 4): involved in, IEA; ISO
